Organism: Dictyostelium discoideum
Source: Gene Ontology annotations
Aspect: cellular component
Evidence codes: IBA biological aspect of ancestor; IEA electronic annotation; ISS sequence or structural similarity

Genes annotated directly (2):
- cxeA (cytochrome c oxidase subunit V): located in, IEA
- sdhD (complex II, cytochrome b small subunit): located in, IEA; ISS

Genes annotated directly: is active in, IBA (4):
- fol1 (dihydro-6-hydroxymethylpterin pyrophosphokinase)
- DDB_G0281861 (hypothetical protein)
- DDB_G0285827 (hypothetical protein)
- DDB_G0282101 (hypothetical protein)

Further genes annotated to more specific terms (213):
abcB4 abcB5 adkA aif ancA atp1 atp5b atp5C1 atp5D atp5e atp5O atp6 atp9 bcs1lA bcs1lB bloc1s1 cchl ccs coq10-1 coq10-2 coq2 coq3 coq4 coq5 coq6
coq7 coq9 cox1/2 cox10 cox11 cox3 coxA cxdA cxfA cxgE cxgS cyb5r1 cyc1 cytB cytC DDB_G0267492 DDB_G0267508 DDB_G0267552 DDB_G0267648 DDB_G0268360 DDB_G0268478 DDB_G0269046 DDB_G0269550 DDB_G0270070 DDB_G0270180
DDB_G0270196 DDB_G0270412 DDB_G0272476 DDB_G0273147 DDB_G0273597 DDB_G0274311 DDB_G0274475 DDB_G0275377 DDB_G0275389 DDB_G0275813 DDB_G0276169 DDB_G0276843 DDB_G0276899 DDB_G0277049 DDB_G0278277 DDB_G0278471 DDB_G0278571 DDB_G0278597 DDB_G0278805 DDB_G0279059 DDB_G0279939 DDB_G0280129 DDB_G0280367 DDB_G0280595 DDB_G0281033
DDB_G0281695 DDB_G0283049 DDB_G0283573 DDB_G0283669 DDB_G0283865 DDB_G0284249 DDB_G0284693 DDB_G0284799 DDB_G0285021 DDB_G0285473 DDB_G0285921 DDB_G0286429 DDB_G0286541 DDB_G0286673 DDB_G0286765 DDB_G0287551 DDB_G0287621 DDB_G0287825 DDB_G0288155 DDB_G0288831 DDB_G0288903 DDB_G0288971 DDB_G0289203 DDB_G0289335 DDB_G0289465
DDB_G0289895 DDB_G0289897 DDB_G0290197 DDB_G0290311 DDB_G0290495 DDB_G0291852 DDB_G0291892 DDB_G0292430 DDB_G0292610 DDB_G0292722 DDB_G0292832 DDB_G0293388 DDB_G0293480 DDB_G0293828 DDB_G0295753 DidioMp35 dnajc19 dymB etfdh fdxr gemA grpE guf1 hemG hemH
hspA kmo mcfA mcfB mcfC mcfD mcfE mcfF mcfG mcfH mcfI mcfJ mcfK mcfL mcfM mcfN mcfO mcfP mcfR mcfS mcfT mcfU mcfV mcfW mcfX
mcfY mcfZ mppB nad1 nad11 nad2 nad3 nad4 nad4L nad5 nad6 nad7 nad9 ndkM ndufa12 ndufa5 ndufa6 ndufs4 ndufv1 ndufv2 oxaA oxaB pemtA pemtB phbA
phbB porA rcaA rimA romo1 rsc43 sdhA sdhB sdhC sfxn slc44a2 slmo sodE surf1-1 surf1-2 taz timm10 timm16 timm17 timm9 tipC tmem14A tmem14B tom40 tom7
trap1 ucpA ucpB ucpC ucr uqcrb uqcrh uqcrq vps13A vps13B vps13D vps13E vps13F

GO term: mitochondrial envelope
The double lipid bilayer enclosing the mitochondrion and separating its contents from the cell cytoplasm; includes the intermembrane space.
Identifier: GO:0005740
Parent terms: is a organelle envelope; part of mitochondrion
Child terms with annotated genes: mitochondrial permeability transition pore complex (1); mitochondrial intermembrane space (19); mitochondrial membrane (202)
